Organism: Homo sapiens
Source: miEAA, KEGG mature

microRNAs (377):
hsa-miR-7-1-3p, hsa-miR-125a-3p, hsa-miR-4260, hsa-miR-7977, hsa-miR-570-3p, hsa-miR-8052, hsa-miR-766-3p, hsa-miR-550a-5p, hsa-miR-19b-3p, hsa-miR-4667-5p, hsa-miR-548e-3p, hsa-miR-583, hsa-miR-5586-5p, hsa-miR-582-3p, hsa-miR-383-3p, hsa-miR-939-3p, hsa-miR-6887-3p, hsa-miR-6775-5p, hsa-miR-1249-5p, hsa-miR-296-3p, hsa-miR-519b-3p, hsa-miR-1288-5p, hsa-miR-940, hsa-miR-548n, hsa-miR-98-5p,
hsa-miR-101-3p, hsa-miR-6885-3p, hsa-miR-4795-5p, hsa-miR-5698, hsa-miR-6729-5p, hsa-miR-185-3p, hsa-miR-454-3p, hsa-miR-660-3p, hsa-miR-7-2-3p, hsa-miR-6869-3p, hsa-miR-6774-5p, hsa-miR-6872-3p, hsa-miR-3652, hsa-miR-96-5p, hsa-miR-4793-3p, hsa-miR-2115-5p, hsa-miR-573, hsa-miR-4667-3p, hsa-miR-5692c, hsa-miR-4763-3p, hsa-miR-4768-3p, hsa-miR-129-5p, hsa-miR-4692, hsa-miR-4726-3p, hsa-miR-6787-3p,
hsa-miR-6756-5p, hsa-miR-5691, hsa-miR-6799-5p, hsa-miR-635, hsa-miR-1234-3p, hsa-miR-6810-5p, hsa-miR-6511a-5p, hsa-miR-6727-3p, hsa-miR-6835-5p, hsa-miR-149-3p, hsa-miR-4668-5p, hsa-miR-4525, hsa-miR-4687-3p, hsa-miR-23b-3p, hsa-miR-516b-3p, hsa-miR-361-5p, hsa-miR-3135b, hsa-miR-6859-5p, hsa-miR-7113-3p, hsa-miR-548l, hsa-miR-548a-3p, hsa-miR-1275, hsa-miR-489-3p, hsa-miR-625-5p, hsa-miR-4641,
hsa-miR-4486, hsa-miR-4649-5p, hsa-miR-195-5p, hsa-miR-106a-3p, hsa-miR-30b-3p, hsa-miR-615-3p, hsa-miR-132-3p, hsa-miR-661, hsa-miR-6805-3p, hsa-miR-8089, hsa-miR-744-3p, hsa-miR-4326, hsa-miR-7856-5p, hsa-miR-3191-3p, hsa-miR-6797-5p, hsa-miR-26b-5p, hsa-miR-7974, hsa-miR-6499-3p, hsa-miR-6852-5p, hsa-miR-1470, hsa-miR-431-5p, hsa-miR-3662, hsa-miR-30a-5p, hsa-miR-6747-3p, hsa-miR-4666a-5p,
hsa-miR-4472, hsa-miR-4271, hsa-miR-6720-5p, hsa-miR-6862-5p, hsa-miR-144-3p, hsa-miR-4439, hsa-miR-30d-5p, hsa-miR-504-3p, hsa-miR-3143, hsa-miR-5572, hsa-miR-548ar-3p, hsa-miR-15a-5p, hsa-miR-1914-5p, hsa-miR-7109-5p, hsa-miR-6749-3p, hsa-miR-328-5p, hsa-miR-125b-5p, hsa-miR-3186-5p, hsa-miR-185-5p, hsa-miR-135a-3p, hsa-miR-296-5p, hsa-miR-4652-5p, hsa-miR-7703, hsa-miR-548f-3p, hsa-miR-365b-5p,
hsa-miR-1247-3p, hsa-miR-625-3p, hsa-miR-6780a-5p, hsa-miR-4793-5p, hsa-miR-4514, hsa-miR-6889-3p, hsa-miR-1271-3p, hsa-miR-5583-3p, hsa-miR-3125, hsa-miR-6792-3p, hsa-miR-651-3p, hsa-miR-1267, hsa-miR-1976, hsa-miR-187-5p, hsa-miR-5584-5p, hsa-miR-124-3p, hsa-miR-7110-5p, hsa-miR-4295, hsa-miR-484, hsa-miR-5689, hsa-miR-6855-3p, hsa-miR-493-5p, hsa-miR-4723-5p, hsa-miR-3913-3p, hsa-miR-3173-3p,
hsa-miR-5190, hsa-miR-548az-3p, hsa-miR-4537, hsa-miR-6805-5p, hsa-miR-6773-5p, hsa-miR-4712-3p, hsa-miR-3929, hsa-miR-875-3p, hsa-miR-6870-5p, hsa-miR-222-3p, hsa-miR-6842-5p, hsa-miR-6513-3p, hsa-miR-5692b, hsa-miR-380-5p, hsa-miR-1-3p, hsa-miR-744-5p, hsa-miR-3916, hsa-miR-6887-5p, hsa-miR-4478, hsa-miR-5193, hsa-miR-4725-3p, hsa-miR-2113, hsa-miR-7106-3p, hsa-miR-34a-5p, hsa-miR-1182,
hsa-miR-4651, hsa-miR-3666, hsa-miR-186-3p, hsa-miR-6850-3p, hsa-miR-874-5p, hsa-miR-495-3p, hsa-miR-4476, hsa-miR-3614-5p, hsa-miR-548b-3p, hsa-miR-143-3p, hsa-miR-4310, hsa-miR-6512-3p, hsa-miR-6808-5p, hsa-miR-3153, hsa-miR-6500-3p, hsa-miR-199a-3p, hsa-miR-7107-5p, hsa-miR-3199, hsa-miR-221-3p, hsa-miR-4685-3p, hsa-miR-4513, hsa-miR-3130-3p, hsa-miR-6501-5p, hsa-miR-30c-2-3p, hsa-miR-6782-5p,
hsa-miR-4433a-3p, hsa-miR-92a-2-5p, hsa-miR-516a-3p, hsa-miR-20a-5p, hsa-miR-4722-5p, hsa-miR-576-3p, hsa-miR-451b, hsa-miR-4533, hsa-miR-16-5p, hsa-miR-4511, hsa-miR-7106-5p, hsa-miR-3121-3p, hsa-miR-8062, hsa-miR-6885-5p, hsa-miR-6780b-5p, hsa-miR-4517, hsa-miR-19a-3p, hsa-miR-3144-5p, hsa-miR-6513-5p, hsa-miR-767-5p, hsa-miR-4465, hsa-miR-23a-3p, hsa-miR-6883-5p, hsa-miR-5010-5p, hsa-miR-6077,
hsa-miR-4700-5p, hsa-miR-1297, hsa-miR-6864-3p, hsa-miR-1233-3p, hsa-miR-335-5p, hsa-miR-1207-5p, hsa-miR-3977, hsa-miR-4306, hsa-miR-563, hsa-miR-3913-5p, hsa-miR-6829-3p, hsa-miR-3648, hsa-miR-125a-5p, hsa-miR-548v, hsa-miR-6752-5p, hsa-miR-7162-5p, hsa-miR-4423-5p, hsa-miR-301b-3p, hsa-miR-365a-5p, hsa-miR-519e-5p, hsa-miR-664b-3p, hsa-miR-924, hsa-miR-450a-2-3p, hsa-miR-6891-5p, hsa-miR-4253,
hsa-miR-4430, hsa-miR-23c, hsa-miR-6766-5p, hsa-miR-4279, hsa-miR-15b-5p, hsa-miR-3121-5p, hsa-miR-542-3p, hsa-miR-324-5p, hsa-miR-3194-3p, hsa-miR-5571-5p, hsa-miR-6895-5p, hsa-miR-30e-5p, hsa-miR-6788-5p, hsa-miR-887-5p, hsa-miR-515-5p, hsa-miR-3689b-3p, hsa-miR-4477b, hsa-miR-340-3p, hsa-miR-4696, hsa-miR-26a-5p, hsa-miR-219b-3p, hsa-miR-4490, hsa-miR-1178-5p, hsa-miR-6795-5p, hsa-miR-92a-3p,
hsa-miR-3622b-5p, hsa-miR-6893-5p, hsa-miR-6849-3p, hsa-miR-3689c, hsa-miR-10a-3p, hsa-miR-579-3p, hsa-miR-1910-3p, hsa-miR-4287, hsa-miR-30c-5p, hsa-miR-4312, hsa-miR-130b-3p, hsa-miR-3122, hsa-miR-30c-1-3p, hsa-miR-6791-3p, hsa-miR-136-5p, hsa-miR-1273h-5p, hsa-miR-4665-5p, hsa-miR-93-3p, hsa-miR-30b-5p, hsa-miR-6785-5p, hsa-miR-122-5p, hsa-miR-769-5p, hsa-miR-224-3p, hsa-miR-6728-3p, hsa-miR-6882-5p,
hsa-miR-6779-5p, hsa-miR-130a-3p, hsa-miR-155-5p, hsa-miR-6739-5p, hsa-miR-6827-3p, hsa-miR-4649-3p, hsa-miR-4283, hsa-miR-92b-5p, hsa-miR-4294, hsa-miR-7111-5p, hsa-miR-301a-3p, hsa-miR-3136-5p, hsa-miR-5688, hsa-miR-6722-3p, hsa-miR-3616-5p, hsa-miR-1295b-3p, hsa-miR-1827, hsa-miR-6876-5p, hsa-miR-6089, hsa-miR-598-3p, hsa-miR-1909-3p, hsa-miR-5696, hsa-miR-4469, hsa-miR-766-5p, hsa-miR-450a-1-3p,
hsa-miR-330-5p, hsa-miR-4691-5p, hsa-miR-128-3p, hsa-miR-4536-3p, hsa-miR-3672, hsa-miR-877-5p, hsa-miR-4749-3p, hsa-miR-3689a-3p, hsa-miR-338-3p, hsa-miR-4489, hsa-miR-5093, hsa-miR-550b-2-5p, hsa-miR-3146, hsa-miR-4530, hsa-miR-1225-3p, hsa-miR-6729-3p, hsa-miR-3064-5p, hsa-miR-550a-3-5p, hsa-miR-219a-2-3p, hsa-miR-5681a, hsa-miR-6501-3p, hsa-miR-519a-3p, hsa-miR-196a-5p, hsa-miR-4447, hsa-miR-6857-3p,
hsa-miR-18a-5p, hsa-miR-224-5p, hsa-miR-6825-5p, hsa-let-7f-5p, hsa-miR-3189-3p, hsa-miR-3145-5p, hsa-miR-6504-5p, hsa-miR-519d-5p, hsa-miR-146b-5p, hsa-miR-519c-3p, hsa-miR-6867-3p, hsa-miR-4722-3p, hsa-miR-139-5p, hsa-miR-3658, hsa-miR-4728-5p, hsa-miR-8055, hsa-miR-7157-5p, hsa-miR-130a-5p, hsa-miR-4779, hsa-miR-6724-5p, hsa-miR-608, hsa-miR-6733-5p, hsa-miR-367-5p, hsa-miR-8087, hsa-miR-6803-5p,
hsa-miR-6751-5p, hsa-miR-103a-3p

microRNA set: Mannose type O-glycan biosynthesis
